Organism: Mus musculus
Source: miEAA, miRWalk GO mature

microRNAs (1):
mmu-miR-425-5p

microRNA set: GO0016505 apoptotic protease activator activity
